# 15843827-TableS6

Organism: Homo sapiens
Source: Harmonizome dataset GeneSigDB Published Gene Signatures
Set type: PubMedID
Association: gene-PubMedID associations by PubMedID of publication reporting gene signature
Measurement: association by data aggregation

Genes (90):
- NREP (neuronal regeneration related protein)
- NAAA (N-acylethanolamine acid amidase)
- MYL4 (myosin light chain 4)
- MYB (MYB proto-oncogene, transcription factor)
- SMS (spermine synthase)
- SGCB (sarcoglycan beta)
- MAGI1 (membrane associated guanylate kinase, WW and PDZ domain containing 1)
- SNX13 (sorting nexin 13)
- CNRIP1 (cannabinoid receptor interacting protein 1)
- SERTAD1 (SERTA domain containing 1)
- SGMS1 (sphingomyelin synthase 1)
- RILP (Rab interacting lysosomal protein)
- GFI1B (growth factor independent 1B transcriptional repressor)
- KAZN (kazrin, periplakin interacting protein)
- LY86 (lymphocyte antigen 86)
- PIM1 (Pim-1 proto-oncogene, serine/threonine kinase)
- SLC2A1 (solute carrier family 2 member 1)
- C1orf198 (chromosome 1 open reading frame 198)
- HBG1 (hemoglobin subunit gamma 1)
- THRB (thyroid hormone receptor beta)
- SLC22A16 (solute carrier family 22 member 16)
- EVI2A (ecotropic viral integration site 2A)
- BRCC3 (BRCA1/BRCA2-containing complex subunit 3)
- CD59 (CD59 molecule (CD59 blood group))
- IGFBP7 (insulin like growth factor binding protein 7)
- AMFR (autocrine motility factor receptor)
- MTURN (maturin, neural progenitor differentiation regulator homolog)
- TARBP1 (tRNA guanosine 2 -O-methyltransferase TARBP1)
- UBE2K (ubiquitin conjugating enzyme E2 K)
- CRYM (crystallin mu)
- TMX4 (thioredoxin related transmembrane protein 4)
- TTC7A (tetratricopeptide repeat domain 7A)
- IL17RA (interleukin 17 receptor A)
- AP2B1 (adaptor related protein complex 2 subunit beta 1)
- DDX55 (DEAD-box helicase 55)
- SEMA4A (semaphorin 4A)
- CFHR1 (complement factor H related 1)
- PSMC4 (proteasome 26S subunit, ATPase 4)
- CEMIP2 (cell migration inducing hyaluronidase 2)
- H2AC17 (H2A clustered histone 17)
- NQO2 (N-ribosyldihydronicotinamide:quinone dehydrogenase 2)
- CES1 (carboxylesterase 1)
- MR1 (major histocompatibility complex, class I-related)
- CTNND1 (catenin delta 1)
- ESYT1 (extended synaptotagmin 1)
- EGR1 (early growth response 1)
- KLK10 (kallikrein related peptidase 10)
- LAPTM4B (lysosomal protein transmembrane 4 beta)
- RHOC (ras homolog family member C)
- PSMA6 (proteasome 20S subunit alpha 6)
- ABCC4 (ATP binding cassette subfamily C member 4 (PEL blood group))
- ALOX5AP (arachidonate 5-lipoxygenase activating protein)
- ZNF652 (zinc finger protein 652)
- TBL1XR1 (TBL1X/Y related 1)
- TBPL1 (TATA-box binding protein like 1)
- SERPINH1 (serpin family H member 1)
- UBAC1 (UBA domain containing 1)
- NUP210 (nucleoporin 210)
- CRADD (CARD and death domain containing adaptor protein)
- MEX3C (mex-3 RNA binding family member C)
- PSMB9 (proteasome 20S subunit beta 9)
- HADH (hydroxyacyl-CoA dehydrogenase)
- MGAT2 (alpha-1,6-mannosyl-glycoprotein 2-beta-N-acetylglucosaminyltransferase)
- CTSL (cathepsin L)
- PYGL (glycogen phosphorylase L)
- CEBPA (CCAAT enhancer binding protein alpha)
- SH3KBP1 (SH3 domain containing kinase binding protein 1)
- CTSG (cathepsin G)
- GSTO1 (glutathione S-transferase omega 1)
- PURB (purine rich element binding protein B)
- ATAD1 (ATPase family AAA domain containing 1)
- TXN2 (thioredoxin 2)
- CDCA7 (cell division cycle associated 7)
- ZMYND8 (zinc finger MYND-type containing 8)
- H2BC12 (H2B clustered histone 12)
- PDCD6 (programmed cell death 6)
- TRIM59 (tripartite motif containing 59)
- GYPB (glycophorin B (MNS blood group))
- PTPRA (protein tyrosine phosphatase receptor type A)
- NUCB2 (nucleobindin 2)
- TMSB4X (thymosin beta 4 X-linked)
- PICALM (phosphatidylinositol binding clathrin assembly protein)
- MRPL48 (mitochondrial ribosomal protein L48)
- ARIH2 (ariadne RBR E3 ubiquitin protein ligase 2)
- MITF (melanocyte inducing transcription factor)
- MBNL2 (muscleblind like splicing regulator 2)
- SLC35D2 (solute carrier family 35 member D2)
- PLOD2 (procollagen-lysine,2-oxoglutarate 5-dioxygenase 2)
- APOC1 (apolipoprotein C1)
- AKAP14 (A-kinase anchoring protein 14)

Study: PMID:15843827
Link: http://genesigdb.org/genesigdb/signaturedetail.jsp?signatureId=15843827-TableS6
